Organism: Rattus norvegicus
Source: Alliance of Genome Resources disease annotations
Evidence codes: IEA electronic annotation

Associated genes (1):
- Bloc1s5 (biogenesis of lysosomal organelles complex 1 subunit 5): implicated via orthology, IEA based on BLOC1S5 (Hsa)

Disease: Hermansky-Pudlak syndrome 11
A Hermansky-Pudlak syndrome characterized by mild oculocutaneous albinism in association with a moderate bleeding diathesis that has material basis in homozygous mutation in the BLOC1S5 gene on chromosome 6p24.
Identifier: DOID:0061301
Synonyms: HPS11
Parent terms: is a Hermansky-Pudlak syndrome
